Organism: Rattus norvegicus
Source: miEAA, miRWalk GO mature

microRNAs (1):
- rno-miR-23b-3p

microRNA set: GO0008637 apoptotic mitochondrial changes
